Organism: Arabidopsis thaliana
Source: Gene Ontology annotations
Aspect: molecular function
Evidence codes: IBA biological aspect of ancestor

Genes annotated directly: enables, IBA (8):
- KEU (Sec1/munc18-like (SM) proteins superfamily)
- POK (Vps52 / Sac2 family)
- AT1G71300 (Vps52 / Sac2 family)
- SEC1A (secretory 1A)
- ATSLY1 (Sec1/munc18-like (SM) proteins superfamily)
- DAW1 (Transducin/WD40 repeat-like superfamily protein)
- VPS54 (VPS54)
- SEC1B (Sec1/munc18-like (SM) proteins superfamily)

GO term: syntaxin binding
Binding to a syntaxin, a SNAP receptor involved in the docking of vesicles.
Identifier: GO:0019905
Parent terms: is a SNARE binding
